GAD Gene-Disease Associations
Organism: Homo sapiens
Source: Harmonizome
Gene-disease associations curated from genetic association studies

gram-negative bacterial infections; neutropenia: LBP
  disease cluster belonging to disease group immune (Genetic Association Database)
diffuse cerebral sclerosis of schilder; headache; seizures; [d]pain in head nos: POLG
  disease cluster belonging to disease group unknown (Genetic Association Database)
nephropathy in diabetes mellitus: AGER
  disease cluster belonging to disease group renal (Genetic Association Database)
aggressive behavior of chondrosarcoma: TP53
  disease cluster belonging to disease group psych (Genetic Association Database)
adult-onset still disease; still's disease, adult-onset: HLA-DRB1, IL1B, IL1RN
  disease cluster belonging to disease group unknown (Genetic Association Database)
coronary artery disease; intraoperative complications; myocardial infarction: CDKN2B-AS1
  disease cluster belonging to disease group cardiovascular (Genetic Association Database)
dna damage; lung neoplasms: MDM2, TP53
  disease cluster belonging to disease group cancer (Genetic Association Database)
systemic inflammatory response syndrome; wounds and injuries: TNF
  disease cluster belonging to disease group immune (Genetic Association Database)
asthma; chronic obstructive pulmonary disease: CFTR
  disease cluster belonging to disease group immune (Genetic Association Database)
congenital and subclinical hypothyroidism: TSHR
  disease cluster belonging to disease group other (Genetic Association Database)
bile duct neoplasms; biliary calculi; gallstones: ABCG8
  disease cluster belonging to disease group cancer (Genetic Association Database)
chromosome aberrations; chromosome abnormality; dna damage: CYP1A1, GSTM1, GSTT1, NQO1, OGG1, XRCC1
  disease cluster belonging to disease group unknown (Genetic Association Database)
chronic progressive external ophthalmoplegia; ophthalmoplegia, chronic progressive external; pof - premature ovarian failure; primary ovarian insufficiency: POLG
  disease cluster belonging to disease group unknown (Genetic Association Database)
learning disorders; multiple sclerosis: APOE
  disease cluster belonging to disease group unknown (Genetic Association Database)
schizophrenia; alcohol abuse; depressive disorder, major; dermal erythema; schizoaffective disorder: ACSL4
  disease cluster belonging to disease group psych (Genetic Association Database)
plasma caffeine metabolite ratio: CYP1A2
  disease cluster belonging to disease group pharmacogenomic (Genetic Association Database)
celiac disease; colitis, ulcerative: MAGI2, PARD3
  disease cluster belonging to disease group immune (Genetic Association Database)
ache, low back; arthritis, psoriatic; inflammatory bowel disease, nos; inflammatory bowel diseases; low back pain; psoriatic arthropathy; rheumatoid spondylitis; spondylarthropathies; spondylitis, ankylosing: ACE
  disease cluster belonging to disease group other (Genetic Association Database)
anemia, sickle cell; bacterial infections; sickle cell anemia: HLA-E
  disease cluster belonging to disease group hematological (Genetic Association Database)
bacterial vaginosis; premature birth; vaginosis, bacterial: FLT1, IL1RN, IL6, PRKCA
  disease cluster belonging to disease group infection (Genetic Association Database)
decreased fracture risk: CALCR
  disease cluster belonging to disease group other (Genetic Association Database)
insulin resistance; obesity; polycystic ovary syndrome: FTO
  disease cluster belonging to disease group metabolic (Genetic Association Database)
thrombus formation, arterial: GP1BA, ITGA2, ITGA2B
  disease cluster belonging to disease group cardiovascular (Genetic Association Database)
reperfusion injury: GSTM1, MBL2
amyloidosis; familial mediterranean fever; inflammation: MEFV
  disease cluster belonging to disease group metabolic (Genetic Association Database)
coronary artery disease; coronary stenosis;: ESR1, ESR2
  disease cluster belonging to disease group cardiovascular (Genetic Association Database)
coronary artery disease; kidney failure; uremia: VDR
  disease cluster belonging to disease group cardiovascular (Genetic Association Database)
body mass; muscle testing; igf-i: DIO1
  disease cluster belonging to disease group metabolic (Genetic Association Database)
response heterogeneity of human macrophages to atp: P2RX7
  disease cluster belonging to disease group other (Genetic Association Database)
cachexia; carcinoma, non-small-cell lung; gastrointestinal neoplasms; lung neoplasms; neoplasms: ACE
  disease cluster belonging to disease group cancer (Genetic Association Database)
